Organism: Homo sapiens
Source: Enrichr library Rummagene signatures
Set type: gene sets mined from supplementary tables of open-access papers
Resource: https://rummagene.com/

Labelled up (1134):
M6PR, TMEM256, PGAM5, PLAC8, H1-2, PEPD, DERA, ANAPC11, MLEC, JPT1, WBP1L, ISOC2, AHCY, PSMF1, OAS1, NAXE, MRPL34, NME2, MAD2L1, YWHAQ, DYNLL1, EAF2, UGCG, IFITM3, SERGEF,
UBQLN2, WARS1, GLIPR1, CSK, NUCB1, UBR7, NPDC1, TSLIG1, SIGMAR1, WRNIP1, BRK1, GZMB, NAA38, AP2M1, SDHD, COX11, TXN2, RALBP1, THOC7, S100A11, UNC93B1, MRPL51, LYZ, NHERF1, MYCBP,
PGAM1, TNFSF12-TNFSF13, DACT1, DENR, SNX17, CD48, PPA2, DTX3L, TPM3, SEPTIN7, HMOX1, MDFIC, UFC1, COMMD4, SLC39A8, PLGRKT, GDI2, SEC61B, GALNT2, TMED9, MDH1, BCL2L1, AGTRAP, REEP5, DECR1,
NPTN, CIAO2A, PAPSS1, LGALS3, GLRX3, SH3BP5, CD244, VAMP8, TBCA, CFAP298, PSMA6, UBE2L3, CNPY2, PLPBP, CSRP1, IFITM1, ARL6IP6, MAPKAPK3, CTSZ, GBP2, RCC1, PLEKHF2, HMGA1, ITGB7, RER1,
SPCS2, ARPC5, CD164, TMEM218, TWF2, DHRS7, LGALS3BP, SKA2, USP41P, PHPT1, UNC45A, PTEN, SP100, DNAJB11, ACAA2, TSPAN17, PIM1, ATP5MC3, USO1, PKM, ITGAM, FGFR1OP2, SNX32, SYNGR2, GNPDA1,
IFNGR2, PDE6D, FCGR3B, FCN1, KLRD1, STIP1, ME2, ISG20, SLC38A10, PLSCR1, TMBIM4, SLAMF7, SSNA1, EGLN1, KRTCAP2, DHRS4L1, ILK, MSRB1, AP1S1, NUDT2, OAS3, PIK3AP1, ABRACL, MRPL24, PDS5A,
SP140L, ACOT8, STK16, SLC25A20, IFI35, ZNF585B, UBE2E1, WDR83OS, SLX9, TOR3A, RPUSD3, PSMD14, DYNC1I2, CD79B, SLC39A1, DDOST, MNAT1, AK2, FGL2, SSRP1, PARP4, TAGLN2, SOCS2, HDHD5, PCK2,
DARS1, AP1S2, MYB, HIKESHI, GZMK, ALDH18A1, ATP6V1F, PDIA3, HIGD2B, CASP5, FBXO6, SELENOF, CYC1, DNAJC10, ALDOA, CASP6, AAGAB, COX8A, AIDA, ACSL5, S100A6, HINT2, PRSS23, PRPS2, HAGH,
PGLS, FAM204A, PDCD6, PHB1, LAG3, CMC2, APOBEC3G, MTCH2, MRPL11, COPB2, CYB5A, SERPINA1, PPIB, RRM2, PEA15, ERP44, ATP5PF, RPA1, MPO, ANTKMT, GABARAP, HBA1, CMC1, CKS1B, CBX1,
HADH, CTSD, PARP12, SLC66A3, CANX, UQCRC1, CCDC90B, OSTC, PDCD2, IQGAP1, CDK4, CRELD2, PITPNA, CD8B2, GNB2, COA8, IARS2, TIMM8B, LGALS9, ATOX1, ANP32CP, PRR13, TRAPPC1, PCNA, PSAP,
NOP10, BLVRA, CD3E, SLC25A11, DCTPP1, UCHL5, BIN2, CASP1, COPS9, GTF3A, CCDC107, FBXL8, PSENEN, SAE1, DMAC1, NMRAL1, SPG21, CAPN1, SNX6, ZFAND1, AHCYL1, POLR2G, LAMTOR2, NMI, SAMHD1,
TPST2, CNDP2, DUSP23, HCK, NDUFA10, CMTM3, DUSP22, PTPN9, ADA, OAZ2, NDUFA12, SPN, AOAH, UBL5, FIBP, SRI, MAPK1, DYNLRB1, GHITM, IDH2, EIF2S3, VPS26B, MAN1A1, PHF11, PARP1,
SIRPB1, CLSTN3, TAX1BP3, AP2S1, BID, DRAP1, COMMD8, CYB561A3, COA3, GMPR2, FLI1, TIGIT, METTL5, GNAI2, EIF4E3, MCM3, TLN1, ETFA, SERPINB1, CALCOCO2, NRDC, ABCF2, SH3BGRL, VAT1, PGD,
HIGD2A, TRIM35, ALG8, PTPRCAP, SPATS2L, PTPN18, STOM, COA6, CFAP97, GAPDH, PRDM1, UBB, PRAF2, UQCC2, VAMP5, GPX1, ZMAT5, LAMP2, NTPCR, SNAP23, ALG1L2, VDAC1, LYPLA2, PSME1, EIF3I,
GNPTAB, SUB1, PSMB10, CD3G, MYL12B, PRKAG1, UFD1, DAD1, PSMA2, FCGR3A, PPP2R5D, RAB27A, ATPAF1, SP110, ATP5PD, NDUFB9, MFSD1, SETD3, KLRK1, VKORC1, ANXA2P2, GNS, PRPSAP1, TXNL1, MRPS31,
P2RX5, SQOR, ARRDC3, DCAF13, ARF3, RNF167, HPRT1, CD8B, TOR2A, OLA1, CHP1, BRI3, PTTG2, PIP4K2A, ISG15, PARP16, ATP5PB, ATP5F1C, STAT2, HCST, TMEM250, ATP5F1E, IFIH1, NDUFAF3, SMIM30,
IFI27, NADK, IFI44, DHRS4L2, TCTA, VASP, CD63, PPP1CA, YIF1A, STX8, VPS72, NME1, ETFB, PRDX5, IMPDH2, SELENOH, TCEA1, NDUFB10, FGR, MARK2, EXOSC1, KLRG1, HLA-DRB1, DTYMK, PRELID1,
BST2, RSAD2, BCL2L12, AP2B1, STX11, HDHD2, HEXB, PPP1R14B, HNRNPA3, HDDC2, SMIM29, LY75-CD302, ATP5F1EP2, YWHAH, COTL1, CD53, ETHE1, TXNDC12, APOL2, TSPAN31, COX6C, OSTF1, VSIR, TRIM14, PTTG3P,
MRPS15, PRDX3, MITD1, NDUFS7, HSP90B1, RGS19, RIGI, NBDY, ARMC6, GSR, HLA-DRB3, HNRNPA2B1, CHCHD3, IRF2, LIPA, NUTF2, RALB, SIRPG, KLF6, DEXI, NME2P1, PDAP1, ARPC2, XAF1, CHMP2A,
GALM, ITM2C, RNPEP, CSF1R, CALM3, AP3S1, PSMD4, USP18, NHP2, C1QBP, LRP10, HCLS1, KRCC1, RBX1, STAT1, PSMC5, ELF4, NDUFAF2, CLNS1A, ANXA2, PCMT1, PRF1, ANXA6, CKS2, LAP3,
MAPK9, ANXA4, HSD17B4, CCDC32, LRRC61, PMAIP1, EXOSC5, CHST2, TRAPPC3, ACTN4, ARL2, TPP1, ATP6V1D, ROMO1, VPS26C, LYRM1, SUGT1, NDUFB1, SLAMF6, GTF3C6, VTI1B, NEK7, KIAA2013, PNKD, FDPS,
KRT1, VIM, MEA1, FCRL5, PLEKHJ1, CKLF, SFT2D1, RPS27L, SELENOS, PDCD10, ANP32A, GPI, GLRX, TMEM59, AZI2, TIMM13, MX1, GMFG, TIMMDC1, IFI44L, S100A4, CD3D, APOBEC3B, TRADD, PYCARD,
RGS3, NUCB2, OASL, IFIT3, RRAS, IGBP1C, RAC2, UGP2, CNIH1, DBI, NDUFA2, PARP9, PREB, VMP1, PRMT5, ERAP1, HTATIP2, CD81, COX16, YIPF1, DDT, MYL12A, MCTS1, POC1B, H2BC13,
UCHL3, CAPNS1, CBFB, OXCT1, CLPTM1L, BMI1, PARK7, SEC11A, ZDHHC2, PYHIN1, EIF4EBP2, RHOC, RNASEH2C, NUDT1, RECQL, HPS3, MS4A7, TATDN1, GSDMD, NUDT5, LYPLA1, CASP4, CCT5, BCL2, RBCK1,
ECH1, XPOT, ING4, GMDS, ORMDL2, SH2D3C, FCRL3, RAB10, PNP, AKR1A1, NT5DC1, RB1, GZMH, CTSH, CFP, ATP2B4, MTHFD1, TMED3, PIGY, ECHS1, YBX3, DNASE2, LAMP3, GIMAP1, EIF2S2,
STT3A, H1-0, SIT1, MNDA, AHSA1, TMOD3, HBA2, TM7SF3, RPL22L1, MYDGF, MFHAS1, EPRS1, PTGER2, APOBEC3D, PSMB6, SH3BGRL3, GBP1, CALR, ANAPC16, SYTL3, UQCRH, APEH, EBNA1BP2, TFDP3, FKBP3,
TEX264, FAM89B, EIF2AK2, IFITM2, PIN1, SLC35D2, CDC42EP3, CCT7, PDIA6, MYD88, OSTM1, TNFSF10, BSG, SDHC, APOBEC3H, ITGB1BP1, CAPN2, BANF1, NGLY1, GHDC, FABP5P3, KIAA0930, MAL, PLSCR3, SETSIP,
PRR5L, NDUFB6, KLRC4-KLRK1, ITPA, HELZ2, TAPBPL, ALOX5AP, KDELR2, TMEM141, TRAPPC5, LY6E, FKBP1A, SNRNP25, LY75, PEF1, UBA3, GZMA, CDKN1C, SNF8, IGLL1, HIGD1A, IFI27L2, PRDX4, DPP4, CBR1,
ZNF585A, GRHPR, CSTB, PAFAH1B3, GSTO1, PPA1, HSD17B12, NEDD8, MRPS11, CITED4, SUCLG1, ACSS1, ENO1, IL2RA, RDH11, MRPL37, TMEM126B, GPR171, RAB37, CYP4V2, PTPA, AIFM1, GNG5B, SIRT2, PRR5,
COX7A2L, MICOS10, NDUFB5, PRMT1, ATP6V0E1, TMX1, GOT2, COX6A1, ARPC1B, APOBEC3F, UQCRQ, GIMAP6, BZW2, ATP6AP2, CTSW, XBP1, CHCHD10, UBE2L6, MX2, FCER1G, RAB11A, NABP2, SNAP29, MGST3, SHISA5,
SNAPIN, NPC2, TCL1A, TMEM35B, LMAN1, POLR2F, SEPTIN2, TRAFD1, SCP2, CYB5R4, OGDH, FAM174C, IFI30, SDF2L1, AARS1, TBCB, HPF1, IGLL5, HAUS1, SSR3, MT2A, COMMD3, MRPL21, TRIM69, SEC11C,
MRPL14, VPS36, PDLIM2, XTBD1, KDELR1, XRCC1, TRMT112, OAZ1, RTN3, PSMD9, ABI3, DPM2, NDUFB2, SLC35A4, PDHA1, CCDC85B, TMEM160, GSTP1, SLC50A1, PDLIM1, PSMA4, MACROH2A1, SPCS1, NNT, ARPC3,
CCDC167, DCAF11, CD300A, GLRX5, KLF10, CMPK2, ANXA5, CYBA, TADA3, NDUFA11, NQO2, KIAA0040, PTPN22, ATG3, IFIT1, CHST12, SEC61A1, GIMAP4, ACADM, IL12RB1, RPN1, SET, IFI27L1, DBNL, IER3IP1,
HDDC3, SHFL, PRDX6, TIMP1, GBP3, PDXK, TAF12, ITGB1, LGALS9B, SNX15, SPACDR, HADHB, RNF181, SMIM20, CST3, GSK3A, MYL6, STMN1, PPIA, TXNL4A, NDUFS6, TRANK1, DHFR2, YIF1B, BAG1,
HERC6, XRCC5, CRTAP, NASP, ARRB1, TYROBP, LPXN, TMEM230, PA2G4, ELANE, TREX1, NCKAP1L, CHMP5, TMEM147, STOML2, ACAT1, CAP1, UBE2V2, PSMA5, THEMIS, TPD52L2, PDCD5, CD27, WASHC3, ATP5MF,
ATP5MC2, ECHDC1, PTTG1, BCL2L13, FH, BOLA3, COPS6, NIT2, MRPS33, OAS2, GSTK1, TXN, SLC35B2, PIGP, MVP, ABCF2-H2BK1, CPNE3, TXNDC15, CST7, HNRNPR, NUDT22, CERS2, CX3CR1, FCN2, STRADB,
ZBP1, MT1X, CD320, PARVB, DNPH1, KARS1, APMAP, LTA4H, CRLS1, RHOB, LIMS1, PDIA4, TMEM101, BATF, EIF2S3B, GFUS, CFDP1, SAMD9L, WDR1, FERMT3, GLIPR2, CUX1, CD52, RPA2, PGAM4,
PMVK, CD8A, UQCR10, CLIC3, ZNHIT1, S100A10, IRF7, GNG5, PFDN4, ADGRG1, TYMP, ALG1, ARL6IP5, CFL1, CTSG, CAT, EPSTI1, P4HB, NAA11, MRPL52, CTSC, CTSS, NCAPD2, SPI1, UBE2J1,
S100A9, TTC38, PFKP, SAMD3, APOL1, NDUFB7, RUVBL1, SH3BP1, HSP90B2P, IGBP1, UBE2L5, TUBA1B, ORC4, NME1-NME2, SRM, S100A8, MZB1, POLR2L, MATK, CDK2AP2, HM13, HOPX, IL2RB, PRTN3, ZNF277,
RUVBL2, LASP1, CCT3, SP140, QDPR, MPV17, TPRKB, SMIM11, MCM4, FAM162A, TCEAL8, SDHAF3, PRDX1, PAICS, NDUFA8, EFHD2, NSMCE1, SEM1, SERPINB6, TNFSF12, JCHAIN, ATP5MC1, GET3, STN1, COMMD3-BMI1,
TESC, CMSS1, GZMM, LGALS1, BORCS7, HLA-DRB4, SHMT2, GRN, TMEM106C, GGCT, TFDP1, PTPRF, DEFA5, DUT, HBE1, CDC26, SEC61G, DHFR, PPID, RNF187, UQCRHL, EIF2S1, LMAN2, IPO4, IL10RB,
IFIT1B, PTMS, SLC40A1, RFC4, DUSP1, PPM1G, WDR77, SLC46A3, VPS35L, RBBP7, NT5C3A, IL2RG, DHRS4, PRCP, LPAR6, CD68, CLPP, PSMD13, ZSWIM7, GPR160, UBL7, RBIS, RTF2, LYN, DPP3,
SLC25A46, CALHM6, COG4, GNG2, PTP4A2, RPN2, ARPC4, ACTR2, MPDU1, COA4, CREB3, CD38, FCRL6, ITGB2, NKG7, RHOT1, CXXC5, SSR1, EFCAB14, ACTR3, CUEDC2, VPS35, PIGK, PRKACA, RRAGC,
PSMD8, RPS6KA1, RNASEH2B, ENY2, COX5A, TBX21, PCED1B, ASAH1, BLOC1S1, TTC1, ATP6V0E2, COMT, MRPL48, DSTN, SERF2, ADD3, DDTL, SSBP1, COX6B1, TMEM258, RAB29, MRPL36, DCPS, PLEK, MYO1F,
FABP5, AGK, SMS, NDUFA1, LSM10, SNX3, TXNDC5, ZNF524, LGALS9C, CISH, BIN1, LPCAT1, SPON2, NDUFB3, TXNDC17, CDC25B, RHOA, PPT1, ARL5A, ADAP1, HACD4, FKBP2, STARD3NL, USB1, ATP5MK,
TALDO1, PSME2, FKBP1C, CAPG, DDX60, ZYX, UPP1, HLA-DRB5, DPY30

Gene set: PMC4636226-pone.0141171.s004.xls-Genes UP mRNA-Unnamed 1
Study: PMC4636226
